guanosine-3',5'-bis(diphosphate) 3'-diphosphatase activity
Caenorhabditis elegans, Gene Ontology annotations

Catalysis of the reaction: guanosine 3',5'-bis(diphosphate) + H2O = diphosphate + GDP + H+.

Identifier: GO:0008893
Synonyms: guanosine-3',5'-bis(diphosphate) 3'-diphosphohydrolase activity; guanosine-3',5'-bis(diphosphate) 3'-pyrophosphohydrolase activity
Parent terms: is a diphosphoric monoester hydrolase activity
Aspect: molecular function
Evidence codes: IBA biological aspect of ancestor; IEA electronic annotation

Genes annotated directly (1):
- ZK909.3 (Guanosine-3',5'-bis(diphosphate) 3'-pyrophosphohydrolase MESH1): enables, IEA; IBA
